Organism: Homo sapiens
Source: Enrichr library Virus-Host PPI P-HIPSTer 2020
Set type: human proteins that interact, or are predicted to interact, with a virus or viral protein
Resource: http://phipster.org/

Genes (214):
RAET1L, CLEC2A, VWA5B1, TRB, PLA2R1, ULBP2, CLEC9A, DSCAML1, CLEC2L, ITGB7, TTN, CD209, PKD1, CNTN5, VWF, CLCA1, STAT3, TUBA3E, CCL3, KLRC1, CCL3L1, SFTPA2, KLRC2, LY75, COL20A1,
ITIH5, VIT, CXCL3, TUBA3C, HLA-A, HSPA5, TMIGD2, CD302, UBC, CD1C, MRC2, HFE, HLA-G, PTPRJ, KLRD1, IL23R, CLEC11A, SUMO1, COLEC12, KLRC3, YWHAE, HLA-H, PKD1L2, VWA2, HLA-DMA,
MYOM1, ASGR1, ITGA4, SFTPA1, HLA-DQA2, XIAP, EZR, CLEC7A, PKD1L3, CCL4L1, CD8A, MATN4, TUBB, ASGR2, ITGA10, CLEC5A, YWHAH, OLR1, CCL28, KLRB1, CD207, STAT1, CCL22, LYN, VCAM1,
COL21A1, PRG3, PSMD4, MSN, CD93, HLA-DQA1, REG1B, HLA-DRB3, CLEC6A, HLA-C, PTPRD, ELAVL1, HLA-DPA1, CLEC18C, PTPRF, PRG2, CD1D, VWA7, COLEC10, CXCL5, CLEC12A, CLEC4M, MYOM3, TEK, CLEC18B,
MATN3, KLRG2, CXCL6, APP, CLEC4G, YWHAZ, CXCL9, CLEC10A, TAPBPL, FN1, SUMO2, CLEC3B, MBL2, AR, HSP90AA1, CACNA2D4, CLEC14A, CLEC4F, B2M, MATN1, SRC, CLEC1B, REG3G, FCER2, NR3C1,
VWA3A, KLRF1, KLRF2, CCL8, PTPRQ, LRP2, FYN, EGFR, XCL2, CD72, TUBA1A, TUBB4B, CRLF1, CD248, CLEC2D, NCAM2, ICOSLG, HLA-F, TP53, HSP90AB1, CCL25, PARP4, NCAN, ULBP1, CRK,
TUBA1C, CSNK2A1, TRA, CLEC3A, VWA1, ARRB2, CCL15, STMN4, EP300, CLCA4, KLRK1, UBD, HLA-B, REG3A, CHODL, CLEC4C, COL6A1, BCAN, A8MT79, CLEC4A, MR1, PF4V1, MRC1, CTNNB1, CCL1,
YWHAG, TNR, TUBA1B, INTS6L, CSF3R, CLEC4E, FREM1, PFAS, KLRG1, FCGRT, PRKAA1, CLEC4D, ABL1, XRCC4, CD69, CLEC17A, ESR1, IGFN1, YWHAB, GRB2, CLEC2B, CLEC18A, VCAN, ACAN, BAG3,
TUBA4A, PIPSL, CLEC1A, HLA-E, SELL, THBD, YWHAQ, SFN, COLEC11, CD1E, CLEC12B, REG1A, REG4, NCK1

Gene list: Horsepox virus HSPV162
